Organism: Homo sapiens
Source: DGIdb

Targets (4):
- PIK3CA (phosphatidylinositol-4,5-bisphosphate 3-kinase catalytic subunit alpha): inhibitor; GuideToPharmacology
- PIK3CB (phosphatidylinositol-4,5-bisphosphate 3-kinase catalytic subunit beta): inhibitor; GuideToPharmacology
- PIK3CD (phosphatidylinositol-4,5-bisphosphate 3-kinase catalytic subunit delta): inhibitor; GuideToPharmacology
- PIK3CG (phosphatidylinositol-4,5-bisphosphate 3-kinase catalytic subunit gamma): inhibitor; GuideToPharmacology

Compound: AZD8154
